Organism: Homo sapiens
Source: ChEA3 tissue library, muscle
Content: genes co-expressed with the factor in samples of this tissue

Co-expressed genes (300):
CACNG6 FXYD1 SCN1B COX6A2 LBX1 MACROD1 ZNF784 GAMT TMEM143 ASB10 SEMA6C ADSS1 PPP1R1A LRRC14B LRRC20 LDHD CNKSR1 PPM1J KCNA7 PROB1 TMOD4 ACHE S100A1 TBX1 FAM50B
STBD1 UBAC1 PLPP7 DMTN TRIM7 DVL1 SYPL2 MYOZ3 KLHL38 EEF1A2 FOXO4 HADH ANK1 MAOB FHOD1 DBNDD2 DUSP29 DYRK1B SH2B2 ANKRD23 CACNG1 IMPA2 TMEM38A HOXC9 DUSP26
GOT2 TCF15 ACADS CRAT CBX7 SAMM50 SHISA4 GPT RPL3L CHRNA10 NEURL1 ECH1 DNAJB6 ASB12 NOL3 DYNLL2 UBE2D4 RTN2 TMEM52 STAC3 CARNS1 CTDNEP1 FBP2 IPO13 TRIM54
CLYBL MYADML2 ST3GAL3 USF2 KBTBD13 TEF MRPS24 COQ10A COQ9 RPUSD4 TCEA3 ENDOG ASB16 PHYH CMBL MAF1 MDH2 CHCHD10 PEBP4 FHL3 CAMK2B HOXC10 ATP5F1D CUTC RILP
TCAP CACNB1 CPTP KCNS3 SIRT3 FITM1 HIF1AN ACADVL PTP4A3 PHKG1 PGAM2 RP11-64B16.2 LMO1 PLAAT1 WDR62 FAM220A KCNJ12 TSPAN7 USP2 GPIHBP1 NGRN HJV AKAP1 SBK1 SLC25A11
DEXI GYS1 ALDH5A1 KANK3 SCN4B NKAIN1 NDUFB10 IDH2 RSAD1 CLEC14A NMNAT3 BTBD6 CDNF ZNF853 SEMA4D C22orf39 PRSS56 BAG1 QDPR ILRUN MYOZ1 SMDT1 SGCA MYLK2 PGM1
PACSIN3 COQ8A CLIC5 MAMSTR C6orf136 CA4 DENND4B C19orf47 MAPK12 TNNC2 NATD1 RGMA MAP2K7 AIMP2 PEX5 FASTK PTGES3L PERM1 DNASE1L1 FAM78B CBFA2T3 PYGM VPS4A PDK2 CAMK2A
SLC24A3 BHLHE41 GIMAP7 MAPT CCDC28B MECR RNF10 CNNM4 CIROZ NDUFS2 NDRG2 DUSP13B ORAI1 CCDC69 PPP3CB IL17D UCKL1 ZNRF1 MEF2D MRPL38 APOBEC2 RASA4 SLC29A2 ARAF NDUFV1
TM6SF1 MAP3K10 P2RY2 MB TUBA8 ZNF865 DUSP28 PFKFB1 GIMAP6 OSBPL1A SRRD STK25 TADA2B SYNPO FBXW4 GIMAP1 ADHFE1 NLRX1 ART1 TECR TNNI2 SNRNP35 EIF4E3 OGDH SGCG
MBP PIP4K2B EN1 KCNT1 ST6GALNAC2 PDE4A CKMT2 HHATL ENO3 CYC1 SOX18 TMEM11 DHPS LIN7B ENSA SDHA SMTNL1 LSMEM1 NUDT8 SNAI3 MAP6D1 PLCD4 C11orf71 AGMAT SRPK3
SMTNL2 ESRRA SMCO1 ATPAF1 UQCRFS1 BIN1 CLCN1 YIPF7 COX4I2 RXRA ZNF76 GMPR NIPSNAP3B D2HGDH CASQ1 ECSIT MVB12B ZNF524 KIF1C CFAP46 DCAF11 ARHGEF15 POPDC3 STIM1 RPP25L
DECR2 VDAC3 RNF157 NDUFS3 UBE2B CKM PARVB ATG4D JPH1 TRIP10 ACO2 KCNJ11 GPD1 LINGO4 UPK3A PRKCQ SETD3 TRAK1 SLC25A12 COQ6 HAGH CHCHD3 RNF123 ATP2B2 TLE2

Transcription factor: ARX (aristaless related homeobox)
